PMC7616986-EMS181817-supplement-Supplemenatry_tables.pdf-374-TWIST1_TWIST1
Homo sapiens, Harmonizome dataset Rummagene Transcription Factor Associations 2026

Study: PMC7616986
Set type: transcription factor
Association: gene-transcription factor associations from automated text-mining of biomedical literature
Measurement: association by text-mining

Genes (22):
ACRBP, BORCS5, CDC20B, CNIH3, CRYBB2, CYB5D1, DNAI3, FNTB, H2BC15, HSD17B13, HTR2A, INTS3, NXPH3, PITPNB, SHTN1, SIRT4, SLC23A1, TBX18, TLR1, TSACC, ZNF551, ZNF648
